BITHIONOL
Homo sapiens, Harmonizome dataset DGIdb Drug Targets 2026

Diphenyl sulfide in which each phenyl group is substituted at position 2 by hydroxy and at positions 3 and 5 by chlorine. A fungicide and anthelmintic, it was used in various topical drug products for the treatment of liver flukes, but withdrawn after being shown to be a potent photosensitizer with the potential to cause serious skin disorders. (Chemical Entities of Biological Interest Ontology, CHEBI_3131)

Link: https://dgidb.org/results?searchType=drug&searchTerms=BITHIONOL
Set type: drug
Association: protein-drug associations by data aggregation and curation
Measurement: association by data aggregation

Genes (23):
NAPEPLD, CASP7, ALOX15B, RXRA, PPARA, ESR2, RORC, PPARD, HTT, ALOX15, RECQL, POLB, USP1, HPGD, ESR1, BAZ2B, ALDH1A1, HSD17B10, MAPT, TP53, VDR, CYP3A4, AR
